PMC2746245__F2
Homo sapiens, Harmonizome dataset PFOCR Pathway Figure Associations 2023

Toll-like receptor (TLR) pathway (Pathway Figure Optical Character Recognition, )

Study: PMC2746245
Link: https://pfocr.wikipathways.org/figures/PMC2746245__F2.html
Set type: pathway

Genes (9):
MYD88 TLR2 TLR3 TLR4 TLR5 TLR7 TLR8 TOLLIP TRAF6
